# regulation of mitochondrial outer membrane permeabilization involved in apoptotic signaling pathway

Organism: Gallus gallus
Source: Gene Ontology annotations
Aspect: biological process
Evidence codes: IEA electronic annotation

Any process that modulates the frequency, rate or extent of mitochondrial outer membrane permeabilization involved in apoptotic signaling pathway.

Genes annotated directly (1):
- MUL1 (mitochondrial E3 ubiquitin protein ligase 1): involved in, IEA

Further genes annotated to more specific terms (7):
- ACAA2 (acetyl-CoA acyltransferase 2)
- BAK1 (BCL2 antagonist/killer 1)
- CKMT1B (creatine kinase, mitochondrial 1B)
- HIP1R (huntingtin interacting protein 1 related)
- LRRK2 (leucine rich repeat kinase 2)
- SLC35F6 (solute carrier family 35 member F6)
- TMEM14A (transmembrane protein 14A)

Identifier: GO:1901028
Synonyms: regulation of MOMP
Parent terms: is a regulation of mitochondrion organization; is a regulation of mitochondrial membrane permeability; is a regulation of transport
Regulates: regulates mitochondrial outer membrane permeabilization
Child terms with annotated genes: negative regulation of mitochondrial outer membrane permeabilization involved in apoptotic signaling pathway (5); positive regulation of mitochondrial outer membrane permeabilization involved in apoptotic signaling pathway (2)
